# histone-arginine N-methyltransferase activity (GO:0008469)

Organism: Danio rerio
Source: FishEnrichr library GO Molecular Function 2018
Set type: genes annotated to a Gene Ontology molecular function

Genes (11):
carm1, carm1l, LOC556054, prmt1, prmt2, prmt3, prmt5, prmt6, prmt7, prmt8b, prmt9
